Organism: Rattus norvegicus
Source: Gene Ontology annotations
Aspect: cellular component
Evidence codes: ISO sequence orthology

Genes annotated directly (2):
- Snora62 (small nucleolar RNA, H/ACA box 62): part of, ISO
- Snora74a (small nucleolar RNA, H/ACA box 74A): part of, ISO

Further genes annotated to more specific terms (7):
Dkc1, Gar1, Nhp2, Nolc1, Nop10, Nop10l1, Terc

GO term: box H/ACA RNP complex
A ribonucleoprotein complex that contains an RNA of the box H/ACA type and the four core proteins dyskerin, NOP10, NHP2, and GAR1 (human protein nomenclature). RNA pseudouridylation (isomerization of uridine to pseudouridine) is the major, and most likely the ancestral, function of H/ACA RNPs. Pseudouridylation targets include both large and small ribosomal RNAs (rRNAs), and small nuclear RNA (U2 snRNA). In addition to these catalytic H/ACA RNPs, a less abundant but more diverse class of structural H/ACA RNPs exists, which does not have pseudouridylation activity. These include the vertebrate telomerase RNP complex.
Identifier: GO:0072588
Parent terms: is a sno(s)RNA-containing ribonucleoprotein complex
Child terms with annotated genes: box H/ACA snoRNP complex (6); box H/ACA telomerase RNP complex (5)
